Set: MPT_INCREASED_FOLLICULAR_LYMPHOMA_INCIDENCE
Species: Mus musculus
Database: MSigDB 2026.2.Mm, tumour phenotype ontology
Description: higher than normal incidence of malignant lymphoma arising from lymphoid follicular B cells which may be small or large
Exact source: MP:0009317

Members (5):
Bcl2 Becn1 Mir146 Rarres1 Trp53
